Disease: erythrokeratodermia variabilis et progressiva 5
Species: Homo sapiens
Database: GenCC gene-disease validity submissions
Identifier: MONDO:0033015

Genes (1):
- KRT83 (keratin 83): limited (autosomal recessive, PanelApp Australia) PMID:15744029 PMID:25557232
